microRNA set: GO0006626 protein targeting to mitochondrion
Species: Mus musculus
Database: miEAA, miRWalk GO mature

microRNAs (10):
mmu-miR-362-5p, mmu-miR-124-3p, mmu-miR-223-3p, mmu-miR-7b-5p, mmu-miR-17-5p, mmu-miR-22-3p, mmu-miR-26a-5p, mmu-miR-451a, mmu-miR-34b-5p, mmu-miR-136-5p
